Gene list: stereocilia tip link
Species: Homo sapiens
Database: Harmonizome dataset COMPARTMENTS Text-mining Protein Localization Evidence Scores
Description: A stereocilia link that is formed by a fine filament running more or less vertically upward from the tip of each shorter stereocilium to attach at a higher point on its adjacent taller neighbor. Tilting the bundle puts tension on the filaments, which pull on mechanically gated ion channels in the membrane of the stereocilia. (Gene Ontology, GO_0002140)
Set type: cellular component
Association: protein-cellular component associations from automated text-mining of biomedical literature
Measurement: association by text-mining

Genes (9):
- CDH23 (cadherin related 23)
- CNGA3 (cyclic nucleotide gated channel subunit alpha 3)
- EMILIN1 (elastin microfibril interfacer 1)
- USH1C (USH1 protein network component harmonin)
- PCDH15 (protocadherin related 15)
- HCN1 (hyperpolarization activated cyclic nucleotide gated potassium channel 1)
- ATP2B2 (ATPase plasma membrane Ca2+ transporting 2)
- NR0B1 (nuclear receptor subfamily 0 group B member 1)
- MYO7A (myosin VIIA)
